microRNA set: negative regulation of protein targeting to mitochondrion (GO:1903215)
Species: Mus musculus
Database: miEAA, GO Annotations indirect mature

microRNAs (9):
mmu-miR-343 mmu-miR-324-3p mmu-miR-384-3p mmu-miR-3473d mmu-miR-3072-3p mmu-miR-712-5p mmu-miR-205-5p mmu-miR-7b-5p mmu-miR-674-5p
